Relations of Saccharomyces cerevisiae MTM1 in curated interaction databases, through Pathway Commons

MTM1 interacts with CCR4 (BioGRID) [PMID 29158339]; COX20 (BioGRID) [PMID 27550809]; PKP2 (BioGRID) [PMID 16319894].